Organism: Homo sapiens
Source: Enrichr library Rummagene transcription factors
Set type: gene sets mined from supplementary tables of open-access papers
Resource: https://rummagene.com/

Genes (414):
ABCA1, ACSL1, ADAM9, ADCY6, AGO1, AKT2, AKT3, ANKRD46, ANLN, ANP32A, ANP32CP, APAF1, APC, APP, ARHGDIB, ARHGEF19, ARID4B, ARL4C, ATF1, ATF6, ATG16L1, AXIN2, AXL, BACE1, BARD1,
BASP1, BCL2, BCL2L1, BCL2L11, BCL6, BMF, BMI1, BMPR2, BRCA1, BRCA2, BTG2, CADM1, CARD10, CARM1, CASP3, CCL20, CCL22, CCL5, CCL8, CCND1, CCND2, CCNE1, CCNE2, CCNF, CCR1,
CD24, CD40, CD40LG, CD44, CDC14A, CDC25A, CDH1, CDK4, CDK6, CDKN1A, CDKN1B, CDKN2A, CDKN2C, CEBPB, CHEK1, CHEK2, CHL1, CHORDC1, CHUK, CLCN3, CLOCK, CLU, CNOT6L, COL1A2, COL4A1,
COMMD3-BMI1, COPS8, CPEB2, CREB1, CREB5, CRKL, CSF1R, CXCL12, CXCR4, CYLD, CYP19A1, DAB2, DAXX, DERL1, DGUOK, DIO1, DLL1, DMTF1, DNMT1, DOCK4, DOCK5, DOCK7, DPYD, DUSP10, E2F1,
E2F3, EGFR, EIF4A2, ELAVL1, EPHA2, EPHA5, ERBB4, ESR2, EZH2, FADD, FAF1, FANCA, FANCG, FAS, FASLG, FBXW7, FGF2, FGF7, FGF8, FGF9, FGFR1, FLOT1, FN1, FOSL1, FOXF2,
FOXO1, FOXO3, FOXP1, FUT8, G6PC1, GAB2, GAB4, GALNT7, GAS1, GATA2, GATA4, GDF5, GRB2, GRM7, GSK3B, HDAC1, HES1, HIPK1, HIPK3, HMGA1, HMGB2, HMGN2, HNF4A, HNRNPK, HOXA10,
HOXB4, HOXD10, HPGD, HSPA1B, HTATIP2, ICAM1, IFNB1, IFNG, IGF1, IGF1R, IGF2BP1, IKBKB, IL13, IL1B, IL6R, IMPA1, IMPDH2, INHBB, IRAK1, IRF1, ISCU, ITGA5, ITGB8, JAG1, JMY,
KAT2B, KDM4A, KIT, KLB, KLF2, KLF3, KLF4, KRAS, KSR1, L1CAM, LAMC2, LAMP1, LATS2, LDHA, LDHB, LEF1, LPAR1, LRRC4, LRRFIP1, MAGEA1, MAGEA10, MAGEA11, MAGEA12, MAGEA2, MAGEA2B,
MAGEA3, MAGEA4, MAGEA6, MAGEA8, MAGEA9, MAGEA9B, MAP2K1, MAP2K3, MAP2K4, MAP3K9, MAPK1, MAPK8, MAPK9, MAPRE1, MAPT, MARCKS, MAZ, MDM4, MEF2C, MET, MITF, MMP7, MN1, MSC, MSH2,
MSH6, MT-CO2, MT1X, MT2A, MTA2, MTAP, MTSS1, MYB, MYCN, MYD88, MYH1, MYH2, MYH4, MYLIP, MYT1, NAMPT, NANOG, NANOGP1, NANOGP8, NCAPG, NCOA3, NDRG1, NEK6, NF1, NFE2L2,
NFIB, NFKB1, NOTCH1, NOTCH2, NOTCH4, NPNT, NR1H4, NR2C2, NR4A3, NRP2, NTF3, NTM, NUMB, OSBPL2, OSBPL8, PAX3, PAX6, PCBP1, PCGF5, PDCD4, PDGFRA, PDGFRB, PDS5B, PFN1, PHB1,
PHLPP1, PIAS3, PIEZO1, PIK3CG, PIK3R1, PLAT, PLOD3, POU4F2, POU5F1, POU5F1B, PPARA, PPARG, PPARGC1A, PPIF, PPP1R10, PPP2R5E, PRDX3, PRKCE, PSAP, PTEN, PTGES2, PTGS2, PTPN11, PTX3, PURA,
RAC1, RAD17, RARG, RASA1, RASGRP1, RB1, RECK, REPIN1, REST, RET, RFFL, RGS5, RHOB, RICTOR, RIGI, RNF11, ROCK1, RTN4, RUNX2, SATB2, SDC1, SEMA6A, SEMA7A, SERPINB5, SERPINI1,
SETD2, SIKE1, SIRT1, SIRT7, SLC2A4, SLC45A3, SLC7A11, SMAD2, SMAD4, SMAD7, SMARCA4, SMARCD3, SMN1, SMN2, SNAI1, SNAI2, SOCS5, SOD3, SOX2, SOX5, SP1, SPI1, SPRY2, SRC, SRSF1,
STAT1, STAT3, STX1A, SUFU, SYT1, TAB1, TCEAL7, TCF21, TFAP2C, TGFBI, TGFBR1, TGFBR2, TGFBR3, THBS1, THRB, TIAM1, TIMP3, TLR2, TLR4, TM9SF3, TMEM184B, TNFAIP3, TNFRSF10A, TNFRSF10B, TNFRSF10C,
TNFRSF10D, TNFRSF11A, TOB2, TOP1, TOPORS, TP53, TP53BP1, TP53BP2, TP53INP1, TP63, TPM1, TRA2B, TRAF6, TSC22D3, TSPYL2, TUSC2, UCP2, UHRF1, ULBP1, ULBP2, ULBP3, UNG, USP9X, VAMP2, VEGFA,
VEZT, VHL, VIM, WASF2, WDR77, WEE1, WNT1, WNT3A, YAP1, YY1, ZAP70, ZBTB10, ZBTB4, ZFAND4

Gene set: PMC6329178-12958 2018 450 MOESM1 ESM.xlsx-Sheet1-HMGA2 HMGA2
Study: PMC6329178
